Organism: Homo sapiens
Source: Harmonizome dataset CCLE Cell Line Gene Mutation Profiles
Set type: cell line
Association: gene-cell line associations by mutation of gene in cell line
Measurement: gene mutation by hybrid capture sequencing

Genes (99):
NR1H2, RCBTB2, MSH3, AIFM3, CHL1, FLNB, PIK3C2G, MAPKBP1, PTPRC, PGGT1B, ALS2, TCF12, CSF1R, KDM5A, CTBP2, KMT2C, MAP3K1, ADGRG4, MSI2, MAP4K3, ILK, ADAM17, AKAP12, ELL, MAML2,
FLI1, TRIM33, NEK3, ITGB1, KALRN, BMP4, GUCY2C, PDK4, NCAM1, MAP3K14, RIPK2, PTEN, ADAM28, PRKDC, MAF, ARHGEF12, PRKD2, BCL2L1, DTX1, BCR, ITPR2, LRP1B, VRK2, CASP4, PAX3,
COQ8A, NPAP1, HEPH, MCM3AP-AS1, APC, PIK3R1, NCOA1, CLTCL1, CPNE5, TMEM123, KLK7, AKAP9, MYO18B, FGFR3, ETV1, CCNA2, RPS6KA5, TP53, CNTN1, TLR3, ING1, AAK1, DAPK2, PRKCI, RECQL4,
SS18, BIRC5, RPS6KL1, FLT4, HNF1A, EDN1, HSP90B1, TNNI3K, PGR, FMN2, MECOM, GRIA3, CLPTM1, DLL1, PMS1, MAPKAPK3, CILK1, PAXIP1, VEGFC, MAML3, SRSF3, TRPS1, DACH1, MAP3K19

Gene list: T98G
A immortal human brain-derived cell line cell that has the characteristics: Human cell line derived from glioblastoma multiforme (Caucasian). Hyperpentaploid chromosome count. TKG0471(Deposited from Tohoku Univ.). (Cell Line Ontology, CLO_0050636)
